Organism: Homo sapiens
Source: Harmonizome dataset DISEASES Text-mining Gene-Disease Association Evidence Scores
Set type: disease
Association: gene-disease associations from automated text-mining of biomedical literature
Measurement: association by text-mining

Genes (369):
WT1, LATS1, IGF2, CCN3, KLF10, MECOM, WTAP, CCN1, CCN2, PAX2, EGR1, CITED1, CCN5, DIS3L2, PAX6, CDKN1C, WT1-AS, NPHS1, NR5A1, TP53, EWSR1, CTNNB1, POU6F2, YIPF2, CCN6,
PRDM2, CCN4, SYNPO, FSHB, BASP1, MPPED2, SIX2, PHLDA2, PDGFA, NPHS2, NAP1L4, GPC3, MDK, ENO2, ZSCAN26, EGR4, PAX8, IGF1R, SRY, MYCN, CIAO1, NR0B1, NCAM1, ZKSCAN7, PTPRO,
CALB2, B3GAT1, LBX1, ZNF219, HLA-A, CD34, NUMBL, LHX1, PHLDA1, ZNF181, ZNF302, DCLRE1B, ZNF599, ZNF30, METTL14, WTIP, YIPF1, NNAT, HTN3, PRRG4, SLC67A1, YIPF4, IGF2-AS, METTL3, CDH1,
EGR2, ZNF174, CAT, PODXL, SOX9, REN, CTCF, KRT7, FOXD2, FLI1, PCDHG@, BAALC, STIM1, TFE3, HACE1, IVNS1ABP, EIPR1, WNT1, TRIM22, LUZP2, DDX1, KCNQ1, FAXDC2, CD99, PTER,
MYOD1, AREG, MYH11, AMER1, ESR1, SALL2, HRAS, KRT5, CLUH, KCNK15, U2AF2, RNF167, SOX12, ZHX1, CBY1, AMH, CORO1B, SMARCB1, ZNF224, PRM3, PHTF1, FLT3, ZNF346, MAF1, AFP,
SIX1, RPL10, SALL1, MYOG, THRAP3, LRRC15, CD2AP, EGR3, PARD6B, KIRREL1, NPM1, NAB1, EGFR, BAIAP3, CACNA1E, PRTN3, TCF21, IGF1, PLAAT4, FUT4, LHX9, ASCL2, ERBB2, TERT, ALDH1A2,
NKX2-1, NUTM2B, TGFB1, HLA-C, SYP, BAX, ZNF569, ZNF629, ZNF763, ZNF501, PIGA, PAX3, POU4F2, SLC6A6, RUNX1T1, ZNF44, PTN, GATA4, DICER1, RARA, ZNF410, INHA, PRCC, SCEL, BCL6B,
ZFPM2, PRAME, MB, PCDH11Y, IRX5, MTPAP, RENBP, TCERG1L, AR, THBS1, ABCB1, PAX7, BCL2L1, GAS2, GAPDH, KRT20, PAWR, TBX18, AURKAIP1, CADM4, FZD7, MEOX1, FSHR, MVP, GDNF,
CD59, PCDH11X, DLK1, STAT3, ST20, UBN1, ACTN4, ZNF274, F8A2, F8A1, SLC5A7, LGALS4, PCDHGA10, SULF1, ZNF436, BCLAF1, VEGFA, S1PR2, CXXC4, UBE2H, DGKB, ZC3H13, WWOX, NTRK2, TIPARP,
WNT11, HDAC1, CDKN1A, PCNA, MSLN, DYNC1I2, KREMEN1, WFDC1, ITGA8, SPOCK1, GPC4, EYA1, BMPER, BLCAP, SLK, DEPDC1, RPL34, PBX1, IBTK, SPARC, NF1, RASSF1, CD44, AKT1, CCT5,
CLDN1, PIGM, RB1, GPR39, CLDN7, E2F3, CDKN1B, RIN1, DIS3, CCNA2, SOSTDC1, ALB, AGO2, CCND1, RNF4, APOC1, ELP4, MLANA, NUF2, POR, PPP3CB, SSX2B, TFEB, FBXO5, IRX6,
SLC27A2, PGR, IRX1, TRIM33, BDNF, KIF20A, TLE4, ZNF222, RARRES1, HBB, CD4, FZD2, CST3, FAT4, CDH11, SNX9, HBD, FZD1, NAV1, CD9, EMG1, NES, MBTPS1, CCND2, CD86,
MAF, NGF, FBXL15, ELOVL2, WNT2, PTCH1, CCNA1, PMS2, ERH, ALPG, ALPP, ALPL, TICAM2, FOS, IRX2, BMP4, SRPK1, EZH2, CD83, RRM1, ILK, LGR4, MCAM, CD24, TESK1,
PDGFB, CDX2, MLLT6, NEGR1, MAGEA3, BIRC5, HMX2, BUB1B, AMACR, FN1, CD33, ESAM, GLIPR1, ACTB, ENO1, HLA-B, STAT1, GAL3ST1, CTNNBIP1, SALL4, VDR, S100A4, INS, BATF2, CDC73,
PPP2R1B, PPP2R1A, PPP5C, PPP2CB, PPP6C, PPP1CB, PPP3CC, PPP1CC, PPP3CA, PPEF1, WDR20, PPP1CA, HES5, PPP4C, PPP2CA, TRAC, PTPA, IL6, ALK

Gene set: nephroblastoma
A kidney cancer that affects the kidneys and typically located_in children. (Human Disease Ontology, DOID_2154)
